Gene list: PMC9099323-44229 2022 5 MOESM4 ESM.xlsx-GSE24739 UP-regulated-Table S3 List Of Identified DEGs By The GEO2R Analysis Of GSE24739 GEO Datasets P-value 0 05 logFC 1
Species: Homo sapiens
Database: Enrichr library Rummagene signatures
Study: PMC9099323, GSE24739
Set type: gene sets mined from supplementary tables of open-access papers
Resource: https://rummagene.com/

Labelled up (55):
- WDR20 (WD repeat domain 20)
- C1QTNF4 (C1q and TNF related 4)
- MSMO1 (methylsterol monooxygenase 1)
- LGMN (legumain)
- TCF4 (transcription factor 4)
- USP42 (ubiquitin specific peptidase 42)
- GATM (glycine amidinotransferase)
- KAT6A (lysine acetyltransferase 6A)
- IDS (iduronate 2-sulfatase)
- EEIG2 (EEIG family member 2)
- TMEM243 (transmembrane protein 243)
- ARID4A (AT-rich interaction domain 4A)
- GPR137B (G protein-coupled receptor 137B)
- PIK3CG (phosphatidylinositol-4,5-bisphosphate 3-kinase catalytic subunit gamma)
- RADX (RPA1 related single stranded DNA binding protein, X-linked)
- PIAS1 (protein inhibitor of activated STAT 1)
- HEY1 (hes related family bHLH transcription factor with YRPW motif 1)
- JAM2 (junctional adhesion molecule 2)
- COL5A1 (collagen type V alpha 1 chain)
- PRSS2 (serine protease 2)
- PRSS1 (serine protease 1)
- BCLAF1 (BCL2 associated transcription factor 1)
- TUSC1 (tumor suppressor candidate 1)
- PRSS3 (serine protease 3)
- KLHL24 (kelch like family member 24)
- INAFM2 (InaF motif containing 2)
- UBE2H (ubiquitin conjugating enzyme E2 H)
- DACH1 (dachshund family transcription factor 1)
- MALT1 (MALT1 paracaspase)
- BCL6 (BCL6 transcription repressor)
- SDK2 (sidekick cell adhesion molecule 2)
- NUDT7 (nudix hydrolase 7)
- CDH2 (cadherin 2)
- CREBRF (CREB3 regulatory factor)
- TSPYL5 (TSPY like 5)
- CNOT6L (CCR4-NOT transcription complex subunit 6 like)
- AFF3 (ALF transcription elongation factor 3)
- NR1D2 (nuclear receptor subfamily 1 group D member 2)
- ATG14 (autophagy related 14)
- DOCK10 (dedicator of cytokinesis 10)
- SLC16A14 (solute carrier family 16 member 14)
- PRSS3P2 (PRSS3 pseudogene 2)
- EPB41L3 (erythrocyte membrane protein band 4.1 like 3)
- CERK (ceramide kinase)
- ABTB3 (ankyrin repeat and BTB domain containing 3)
- IGF1R (insulin like growth factor 1 receptor)
- AREG (amphiregulin)
- UBL3 (ubiquitin like 3)
- SH3BP4 (SH3 domain binding protein 4)
- ABCG1 (ATP binding cassette subfamily G member 1)
- SPTBN1 (spectrin beta, non-erythrocytic 1)
- RASSF2 (Ras association domain family member 2)
- FBXO3 (F-box protein 3)
- SPAG9 (sperm associated antigen 9)
- RAB2A (RAB2A, member RAS oncogene family)
